TBP (part 3 of 4)
Homo sapiens, Harmonizome dataset ENCODE Transcription Factor Targets

TATA box binding protein. Initiation of transcription by RNA polymerase II requires the activities of more than 70 polypeptides. The protein that coordinates these activities is transcription factor IID (TFIID), which binds to the core promoter to position the polymerase properly, serves as the scaffold for assembly of the remainder of the transcription complex, and acts as a channel for regulatory signals. TFIID is composed of the TATA-binding protein (TBP) and a group of evolutionarily conserved proteins known as TBP-associated factors or TAFs. TAFs may participate in basal transcription, serve as coactivators, function in promoter recognition or modify general transcription factors (GTFs) to facilitate complex assembly and transcription initiation. This gene encodes TBP, the TATA-binding protein. A distinctive feature of TBP is a long string of glutamines in the N-terminus. This region of the protein modulates the DNA binding activity of the C terminus, and modulation of DNA binding affects the rate of transcription complex formation and initiation of transcription. The number of CAG repeats encoding the polyglutamine tract is usually 32-39, and expansion of the number of repeats increases the length of the polyglutamine string and is associated with spinocerebellar ataxia 17, a neurodegenerative disorder classified as a polyglutamine disease. Two transcript variants encoding different isoforms have been found for this gene. [provided by RefSeq, Feb 2010] (NCBI Entrez Gene Database, 6908)

Link: http://www.ncbi.nlm.nih.gov/gene/6908
Set type: transcription factor
Association: target gene-transcription factor associations by binding of transcription factor near transcription start site of gene
Measurement: transcription factor DNA-binding by ChIP-seq

Genes, continued:
NUAK1 ADGRA2 POLR2F GALT DECR1 NAA10 AP1M2 ACSF2 ENPP5 ABHD4 ATRN ING1 NECAB3 HSD17B1 CCDC134 DHX32 AHCY FMR1 LMF1 ILRUN AGAP1 FAM180B PCSK4 MRPL47 CFL1
CCNE1 PPP2R5D H1-10-AS1 ALG12 NR3C2 C10orf88 CLDN19 CDPF1 CDK5R2 FSTL5 CCDC25 PRDX1 LRRN4CL MIR4692 CNTN4 ATF3 ARL9 LTBP2 IL2RB JMJD8 TLNRD1 COLCA1 LOC730101 HPS3 NXPH1
MIR628 KCNB1 BANK1 ATP2B4 PNPLA3 AJM1 ENTPD2 ERBB3 MYO9B PIAS2 AQP11 HBD AMER3 MIR639 SHLD1 HNRNPA1P10 DPH5 PLK5 MRPL43 PCNT C1D REDIC1 GREB1L MS4A13 TOP6BL
DNAJA4 ITGAV SELENOI PAPOLA OR51B5 KIAA1586 CHIT1 NRXN1 MIR4738 DDX19B IKZF3 EPOP LTV1 DBN1 AKR1B1 LINC00525 LRRC27 GLUD2 MIR4289 MCM10 NSMCE1 MIR3945 C2CD4A DNAJC27 LRRC8C
EGR2 CSTF1 ANGPTL5 PHF13 MNX1 FRG1BP MMAA MAP4 IQCH LZTS2 DRAP1 CD47 DNAJC5 LRRC49 CD46 HCRTR2 HABP4 CCDC160 CXCR5 LINC02716 PPP3CB BRWD3 DNAJC14 NCR2 PPP1R14B
INSR NCBP1 EIF4A2 FMO5 ESRP2 FOXN1 NADK2 CLCF1 MORF4L1 MON1A LOC100134368 DLG1 DIABLO B3GNT1 PLEKHH1 ALPK2 HS2ST1 EREG PRR14 MIR1224 PGBD4 LOC643923 GTPBP4 ACTL6B NMRAL1
BTG4 MAGIX C1QL1 ABRACL KIF21B MESP2 POLR1B NMRK1 DENND10P1 CDH23 CLDN25 CALR MERTK MIAT ANK1 EEF2KMT ELMO3 INPP5A C2orf69 GRK4 LOC100506083 HEMK2 ERG H2AC18 DPP8
NT5C2 GAPDH KLHL27 NOD1 IMPDH2 GRK6 GOLT1A ATXN10 FUT2 GSC KPNA3 MADCAM1 MICOS13 CYP3A43 APLP2 ASB7 AIFM1 HEATR5A BHLHA9 MMACHC PRELP ADGRG1 KREMEN1 CIART FLJ21408
EPPK1 ARMH3 EXD3 FBXO25 ADAMTS7 GTF3A EPM2AIP1 TNFRSF10A-DT PKHD1L1 ATPAF2 MAD2L1BP FBXO44 MIR3928 CBX3P2 HUS1 FAF2 MIB1 MBP GLUL MOB1B IL24 MIR3680-1 KIF16B CHI3L1 ABHD14A
DLK2 NWD1 POGLUT2 CLSTN3 PCGF5 FKBP3 AHNAK DDX39B ARID3B FABP3 ADCK1 POLR2E BANP PNKD KCNA5 GNPNAT1 KAT8 PUDP EGOT MIR3157 DUSP6 MPZ TSLIG3B DNAJC13 MIR3155B
OSCAR DDC KLHL32 HPS6 PKLR DLGAP5 BHMT FAM53B MAPKAPK5-AS1 EPCAM DHX38 HMX3 GART CDC26 PLEC CFAP70 KIAA0319L HSD11B2 IDI1 GALNT1 HSPE1-MOB4 DNAH12 EVPLL ODF2 LOC100505549
BICRAL NFATC2IP NR1H4 NIF3L1 LSM14B PIGM MYO15B DNAJC24 KIZ ICA1L EDARADD MLC1 SLC71A2 CLIP4 DENND4A EPDR1 ANAPC16 ENG EIF5B MTERF4 MRPL27 FTX PLOD2 ACYP1 ARID1A
ARX NPTX2 EVI2A CLIC4 CDK2AP2 FAT1 DDX12P RTL6 ENTPD1 NUDT16L1 CARNMT1 PLA2R1 SIRAL1 CRYM FTH1 IL9R NHLRC4 NPHP3-ACAD11 NUDT15 ASS1 TEPSIN GTF3C5 INO80B-WBP1 MESTIT1 MGC2889
LOC729506 MB21D2 LRFN2 MYL12B MZB1 ARFGEF1 PPIF LOC440434 MTRF1L CYBC1 NTHL1 ATP5IF1 KRTCAP3 GRM6 OXSM ATP6V0A1 CDK5 GRHL3 NINJ2 CFAP91 LRP6 MIR1245A HAL POLG2 DENR
RUBCN ARC IMPA1 LOC100132111 MFAP5 NAALADL1 NBEAL1 NDUFB1 APMAP PARP2 PCP4 PLPP3 CHADL KIAA0232 KCTD19 AMN1 GDF7 HFM1 MCM4 GNG2 AZIN1 H2AJ HMGCLL1 ARPC4 MIR2110
IFNGR2 SHTN1 AREL1 KLHDC1 HAS3 PLEKHB1 CALM1 FREM1 ADAMTS15 ACTL6A HOXB13 CNKSR2 NID1 FCMR IFITM5 OST4 PLXND1 MYL6B MARCKS PGM3 HDDC2 CCND3 HIC2 PMF1 PCLO
GALNTL6 ENOPH1 CERS1 MIR4784 GABBR2 CFL1P1 CHMP4A FAM47E CD1D DHRS13 BAG1 PIGS KTN1-AS1 FBXL12 GOLM1 BATF2 NUDT14 MIR641 MRC2 MRPL55 LOC283194 NLGN1 MYCBP2 H4C3 GUCY1A1
EZH2 HCG18 NELFCD MLH3 PODNL1 C15orf40 PCDHAC2 ECT2L NSUN3 NFAT5 AOX1 MED17 MAT2B MAP4K4 EIF4G3 ANKRD13D DHRS7B ANKRD13C MTRF1 NEIL1 CCNB1IP1 CPN2 FAM50B BORCS7-ASMT LPP-AS2
MAFA EFNB2 ODC1 CDKN2AIP GH2 AVL9 ITM2B ACY3 FLJ16779 DORIP1 LYRM4 ZNG1A GOT1L1 ARL8A PUM3 PKDREJ PPM1J GMFG ENO1 CYP2W1 GP6 PCSK2 ACSL5 KRTAP10-5 OTP
IFITM3 NAAA LSM6 ENOSF1 NAB1 TRMO ARHGAP35 POLA2 LOC730102 BCL2L10 EXOC2 OSGIN1 PRAME DNAAF1 MFAP3 CCDC22 NBR1 CPEB3 APH1B LINC00339 CCDC78 DSC3 CEP70 LOC643339 FTCD
PAX3 DUSP16 MAP1LC3B ATP9A MSANTD2 BRI3BP NPY5R HNRNPD ELOVL4 ENSA ASTL L3MBTL4 PRPF4 COL6A4P1 MIR4520-1 MINPP1 KCNAB3 NDST2 LCA5L H2BC20P CSDC2 APOH GTPBP3 ISOC1 NEK3
PPIL6 HMBOX1 PLEKHG6 PHC3 ARHGEF10 AGO3 LRRC46 LOC100506178 CA12 NUP210 GBA2 PIR-FIGF NAT14 FGFR2 HOXD9 KCNS2 DMRT1 ADRB3 ASB1 NUFIP1 ADGRA3 MYO1H RETREG2 CAMK4 ADPRH
BMAL1 MAST2 ORAI3 LXN GFM1 FIMP1 CBL AKR1B10 LOC154761 KLHL5 ADAMTS9 ARRDC1 PLCB4 EPS8L2 PITPNB PMAIP1 CHEK1 ARID3C AKAP1 GGACT DVL1 LINC00265 DDX11L10 DHRS2 PAIP2B
MIR33B MRPS30 DCTN6 ANKRD42 KCTD15 JPT1 ATP2A3 LOC284648 NME4 LINC00221 FLNA MTA3 LOC285484 PHF7 AK1 FAM174B ENGASE CFAP95 GALNT4 ERO1A PIK3C2B INTS6L GYPB MRPS23 ANKS6
CTBP2 HDAC9 FIBP APOF MAGI3 GSTM1 MEIOC ITGB3BP PLD5 MINDY1 MEIS2 MIR219B CTSV CFAP69 PHLDA3 DEDD CIMIP6 PPM1E METAP2 FER KCNJ10 ITGA5 MAEA IDNK FOXN3
PLEKHA3 BAALC ETNK1 DSTN CEP41 MEF2B MED15 LOC100507156 LUZP2 APOA5 FOXD1 GK H2BC26 MINK1 LOC401463 LMO4 CES2 NDEL1 GPCPD1 KISS1R EPS15L1 PPL IPO9 CDK20 C16orf95
KCNA6 B4GALNT4 MYBPC2 ACOT8 AVIL GCSAM CDKL3 FLJ37035 GNG4 KIF22 HMGCL KCNJ12 CLPTM1 MIR302D NOL10 DDX43 ALKBH2 PELI1 MIR570 HOXC10 LCN8 KCNJ5 LCN15 GUSBP4 PLEKHM3
POLI TASOR2 KCNMB3 GPRIN1 C1orf35 HKDC1 PRPF38A HAPLN3 MDK GLIPR1L1 PPP4R4 GRHL2 MAGEC1 HSPG2 CFAP418 MAP2K3 ANOS1 ATAD1 CAMK2N1 PLIN3 CNOT11 S1PR3 LNX2 CLDN2 C4BPA
ABHD12 ABT1 ENO4 MTCH2 LETM2 AMIGO3 CHCHD6 PNPLA7 ANTKMT CIAPIN1 PABIR1 CDK2AP1 HOXA5 ERI3 PHLDB2 C15orf61 SNORC C19orf25 LOC100507373 KAZALD1 DGKQ BTN2A1 DEF8 ERP44 ABCC5
IL10RB LY6E MICOS10-NBL1 LRRC58 MPST F12 PEA15 FUZ NLRP6 HDAC8 EFNA5 MET KIF27 KEL FAM50A PHYHIPL MATN2 AQP1 CLEC11A ARF3 CFAP77 BDNF NELFA BBIP1 GCFC2
PLIN1 GPX8 E2F2 GSTCD PPARD N4BP2L2 ATPSCKMT F10 CD300LB ESS2 KIF15 PRM3 AGA AUNIP DDIAS PGBD1 ARL6IP4 EIF4H GRM4 CNNM3 EFEMP1 HAUS7 POLR3H IGFBP7 HOOK3
AGPAT2 COBLL1 ALAS1 LTB KLHL21 CEP89 FEM1B KIF18B MATN3 PPP2CA AAA1 C18ORF21 EIF4A1 LAMTOR4 NOB1 IL1RAPL2 THAP12 AP3B2 GDA GARRE1 CBX5 LSM3 ARHGEF16 EME2 ADD2
POLR3A CYSTM1 FBXO22 HAS2 CBX2 ATP10A EXOSC4 PCK1 LOC100270804 NKD2 IK PASK GDAP1 BHLHE22 MRPS35 PART1 GABRA5 LY6S-AS1 NCOA5 LOC100507194 PCDHA11 CAB39L MFAP2 ERVK13-1 C14orf39
B9D1 BTBD3 PRR11 LGR6 CPT1A LRRIQ3 LOC100133315 GNPTAB MED6 CCNJ MT1E GABRQ MATCAP1 JDP2 PROS1 IER5 ANKRD36 AEN PLEKHA5 CT55 ACTR6 KIRREL3-AS3 GARIN5A CD99P1 NEK2
NOP10 FOXB1 CADPS PFKFB1 LOC63930 CDH13 PPARG NINL CDCA5 CTAGE10P FOXO4 PRXL2C MGAT5 GANAB FCRLA PPP1R26 HSPA4L LAMA3 CD79B MIR146B B3GALT4 NARF ADISSP HAVCR2 ENC1
PPIG DYM SACK1G ANAPC10 DGAT2L6 KIF1B GNL3 COPS6 CILP HEPH LILRA5 B3GNT9 ASPH POC1B-GALNT4 INKA2 MIR4256 CNOT1 ARPC5 FBXO34 LRRC20 GINS3 DHX9 AFP HYPK GLIS2
MAPK8IP1 ETV5 NOTUM ADGRB1 C12orf71 MIR4669 IKBIP ANKRD28 ANKS1A CLEC17A LMNB2 DEFB114 ABCC10 INO80B EIF4E DDX24 FBXL9P FTL PIGB HERC1 NCAPD3 LIPG CCL3 MYL5 EVX2
NKAP B3GAT2 KCTD6 LOC100507577 FUT7 GIPC3 SLC66A3 KCND2 POLR3E LETMD1 NDUFS3 PGP IL7R GSK3B ARL2 NHLRC2 CSAD KCNA4 CHRNB2 EIF2AK3 KLRC4-KLRK1 CACTIN-AS1 GDF5 DOCK4 MLANA
PIM3 CDC42EP1 HPSE2 NUP188 BCLAF1 DCAF12 NR5A1 BAGE2 NMUR2 DSCC1 COL6A1 HPSE DIP2B MAP2 PAXBP1 JSRP1 MGAT4A GRB10 LEPROT HES6 ENTREP3 MPI EPB41L4B AMHR2 MX1
GPAT4 FRAT1 ATP1A1-AS1 NTN4 BHLHA15 ABCG4 AXIN2 EIF2B4 ADAM22 PBK LOC730668 CAMTA2 GRSF1 BCL6 HASPIN DMTN BID TRAPPC14 KIRREL2 NFKBIB MAP4K5 CRIP1 PHF21B ABCF1 NEURL4
VPS35L ANKRD7 MAP3K3 ZNF875 ADAM19 GALNT9 CNDP2 MIR30E CYC1 B4GALT7 FXYD5 H4C16 NFS1 SNHG29 PPP1CB OSTM1 LAMA2 FAM168B LGI2 SLC60A2 JMJD1C FNDC3B ITGB1 GALNT12 DDX10
CTNND1 MT3 CFAP206 GYPC DCHS2 CCZ1 OXSR1 KNDC1 DUS4L CXCR4 GNAI2 EFHB MIDN NEAT1 CHCHD3 BLOC1S5 IFT27 FCRL5 NFATC1 MCUR1 GPER1 HUS1B MRNIP LRRIQ1 CCDC63
GLCE DCHS1 CASP7 OR4D1 C17orf75 CALN1 BCAR1 MIR718 ARCN1 C9orf163 FARP2 CACNG4 HSPBP1 MRPL2 LAMC2 HOXB5 MALAT1 NCR1 PPP1R3E LRR1 APOBEC3H CPAMD8 HNMT HNRNPUL2-BSCL2 CSF2RA
H2AC20 MCM6 MRPL17 CLASP1 AKAP7 FSCN2 HSPB9 JAKMIP1 GNG10 HTATSF1 IL7 DYNC2H1 POLR2M PILRB MIR124-2 CIAO2A COXFA4 ATP6V1F CERS2 EXOSC5 DMRTA1 NCOA7 CHRNA3 ARPC5L GRHL1
CENPE C17orf58 NUDT12 NKX6-3 MIR4781 OTUD5 DUSP14 PLCD1 AKIP1 NTPCR BPGM KDELR1 PGC LRRCC1 PPP2R3C MIR583 ALK PAK6 PDPN CYP4F11 CREB3L2 ETS2 ADRA1B MAGEB3 PPP1R10
FTSJ1 C9orf40 M1AP ANKRD20A3P LYZ ATRIP OXLD1 JMY C2orf68 LYPLA1 CERK MIR1281 MAN2A1 CDC25C CCDC171 FKBP4 POP4 DNPEP IMPACT MEAF6 FAM111B HDHD5-AS1 IPO4 PCED1B DDX39A
MUS81 CCNL1 CLCC1 H4C14 PCDHGB7 NUCB1 EOGT IGBP1 KANK1 CHMP1A CUL7 APAF1 EIF4B HCCS MIR567 PPIL4 NDUFA7 C1orf122 PANX1 LOC100129518 CD24 MIR99A ACY1 CWH43 AMBRA1
PPIL1 HGH1 MLKL MIR4325 FANCA EIF5A DSTYK LOC388553 CCR1 PABIR3 OTULINL MIR320C1 CYGB DGKA ALG1L1P LTO1 CCT6A3P GP1BA KLF1 NUP62CL PRIM1 LANCL3 FANCC LEO1 MAGEF1
MCM3AP-AS1 CELF1 MACROH2A1 EMC3 AGBL5 DUSP22 MPPED2 GLS2 MIR371B ARAP2 DNAAF8 COL26A1 GRN HNRNPA0 RADX AGTR2 CACNG7 MAP3K2 GAB1 LPGAT1 ANKRD16 MANBA ATP1A1 PRKACB LOC100133091
BCKDHA MELTF-AS1 DNAJB3P F2RL1 HOMEZ CST9 IFT46 MDFI DUSP8 DNAJC17 GTF3C4 HAAO MASTL CACFD1 LMAN2L HOXD8 DHX16 ALG3 CISD2 KITLG CCNDBP1 COL5A2 NEUROD4 DUSP1 PEBP1
HERC2 FOXC2 EDEM1 CENPF NICOL1 SLC67A2 KCNQ1DN ELF4 PCYT2 HMGCS1 PBXIP1 MYCBP ARHGAP25 CTIF DOCK8 GRP LAPTM5 ARFGAP2 PDE9A ANKRD19P MTF2 GFER CTHRC1 DECR2 DCUN1D2
OSMR HADH FAAP20 C1S KIF24 GOLGA8A CSNK1A1P1 CD164 MIR375 PPP1R14A CEP250 HCFC1 PDP1 IRAG2 CRYBA1 MIR196A1 LINC01600 OLIG2 GLB1 LGALS3 NEK6 ABCC13 FOXP2 CASTOR1 GALNT5
FAF1 BNIP1 FBXO4 ARHGAP5-AS1 MTHFD2L BAHCC1 CXCL17 ACVR2A EYA3 SPINDOC OLFM4 HSD17B10 GOLGA5 AFF4 ARL2BP PI3 LURAP1L MIR3180-4 MRPS15 ACLY ENTPD3-AS1 API5 MIR22HG ENTREP1 CROT
EFNA1 TENT5A ILKAP FOXF2 ENO1-AS1 GRPR KCNA3 EBAG9 CHST10 BET1 CHMP5 ODF2L NRBF2 EPHB4 LDB3 IRX2 LOC143666 MRPS24 ELAPOR1 FMN2 CENPW ACAD11 MBD4 DBNL MYH11
FER1L5 CMSS1 IFNA2 ECD MVD AP2A1 MYL9 LIAS CMC1 C11orf58 ABHD12B PGRMC2 C12orf43 PAICS HBG2 CASP2 EBPL NDFIP2 MIR3939 LASP1 DUSP21 CDK17 ASTN1 KIF14 PLPPR4
BRCA2 LAMP3 IFI27L1 PHAF1 NOC2L CDIN1 ANGPTL8 PHGDH AP5M1 GNG12 BCL6B FBLN5 ARL1 EAF2 PCBP2 COL16A1 JHY GJB1 CDRT15P3 FANCB EMX2OS GLRX5 KXD1 BARHL1 CSRNP1
ACBD4 FLII NDST1 DAD1 DDX3Y NT5C H2AC8 FOXI3 GABARAPL2 LTA CPQ FAM43A C11orf86 IL17RB CRLS1 BTNL2 ERVMER34-1 PACSIN3 BLOC1S4 EXOC6 LOC100131496 CALCA LOC100272217 BRMS1L FXYD7
PHETA2 FMC1 NCOA2 PER2 LSM5 MIR647 MRS2 LINC00261 CMTM6 DESI2 CDC37L1 BAK1 DCAF11 CCT5 COMMD8 MUM1 N4BP2L1 FAM66B MTNR1A PABIR2 MTMR10 ELMOD3 BCL2L11 MRPL28 CDH22
MIR550B1 ERICH5 BIVM PLCH2 DOHH PHKB DHX35 CEP97 FAHD2B ARHGAP9 GLT8D2 DRAM2 PRPF8 EPS8L3 COX15 NKG7 HLA-DPB2 ELP6 DNAAF5 MCCC2 HS1BP3 ARL4A HSD52 IFT25 LUZP1
BAAT BET1L MEGF6 LOC554223 NIBAN2 CBLN1 MIR1227 NAGA PNMA8A ACTRT3 DPY19L4 OGDH PCOLCE HTT-AS PEX1 MDP1 LRRFIP2 COMMD10 PCSK9 MIR5100 PAN3 MIR589 C11orf91 STMP1 H3-3A
ENTPD3 EML4 LBH PRELID2 FAHD2A ADAMTSL3 CDC25B KDM4A KLRK1 H2BC10 HULC ADH4 CD93 SMIM29 CXXC4 HNRNPM MIR4659A CPZ DUSP4 CLDN11 FAM228B CNTN1 NSG1 PMS2P3 DOT1L
LOC100268168 IZUMO4 F11R PPP2R5E NME6 NDP C2CD4D MED18 PMFBP1 HNRNPH2 NADK AIFM3 ALDH16A1 PDLIM5 H2BC6 HEPACAM2 CSKMT HLA-DQA1 OAZ1 GLTP GPC4 CCDC181 IL6ST PDGFRA ARHGAP44
DMRTA2 COPB1 GSTM3 ASB9 DBF4 CMTR1 ABCA7 CNBD2 LY96 MAGEA1 MEA1 CAMKV PCGF1 MIB2 CD101 MRPL19 PDE1B GMIP LRP5 PPA2 LAGE3 HACD2 KICS2 BAIAP3 MIR4666A
GAN LOC647323 PIP5KL1 GRPEL2 PELP1 DLL4 ANKRD34A LOC338963 GGH DNAL4 DNAJC28 MVB12A CBR4 DCLRE1B CKS1B APOBEC4 NUDT11 MRPS12 DPAGT1 H1-0 IRGC LOC151174 HOXA7 EIF3A MKRN3
HSPB7 DICER1-AS1 MAP3K15 NELFE MRPL18 JUNB GALNT10 CADM2 MIR1470 KLB KPNA2 CNEP1R1 FBXW11 NPRL2 CFAP263 C19orf81 FICD MAP9 OCIAD1 KLHL4 CDR2L CLOCK DET1 LIPE FBXO45
MRM2 CWC22 ATG2B GPM6B HDAC3 NPAS4 NTSR2 MIR550A1 LATS2 ICE1 ARMH1 ERCC5 CALCOCO2 KLF14 H2BC9 TCIM CD59 KBTBD13 PRKD2 LRRC3 BAZ2A LRRC4C DIRC3 NMRAL2P APOB
PLLP ADARB1 PARP3 DYNLT3 BLVRA HACL2 CLK4 KIF11 PPP4C ICAM3 ITGB1BP1 B3GAT3 NEIL3 ABO ADPRM GDPGP1 TOGARAM1 MYCNOS MRFAP1L1 DCTN5 FBXW2 AK7 PRDM1 GCC2 MTF1
AP3M1 BSCL2 CTAGE1 MBTPS1 MBOAT2 MAP2K7 PBDC1 IRGM LOC100507217 LOC100505622 PFN2 DENND6A CETN4P CHCHD1 CRYGD CTCF EXOG DTX2 H4C13 BORCS7 H2BC3 CCL22 FN1 COL4A5 METTL17
PPIB PNN MGAT1 KDF1 PRPSAP2 P2RX6P MIR1322 CAMK1G ARRDC1-AS1 PCGF6 BTBD10 EPHB2 H3C2 ITFG2 ACVR2B MIR320B1 KIAA1614 NODAL DNAJC3 LGALS8-AS1 MYBL1 CFAP299 IARS1 KCNMB1 FKBP5
CD300LF ACOT9 MIR3684 CRACR2A HRK ARL5A BUB1 PJA1 LRRN3 CYP1A1 CFAP410 GJD2 CACTIN COX11 ATP6V1C1 PDGFC MIR4454 C1QL4 EMP3 HCST EPHX3 LINC01963 ANKRD33 KNL1 MIR4519
MIR335 MRPS22 PNPLA8 GSTZ1 ERI1 OR2F1 MAGED1 MYO3B PAX6-AS1 C11orf24 GPR149 PPARGC1B CNMD GLB1L3 CASZ1 NFKBIA DCP1A CCPG1 KCTD2 VSIR LMO1 MDH1 HOXB6 DEF6 GAL3ST3
ADCY2 MCM2 GSTO2 OTULIN MUCL1 MAD1L1 IL1B ANKZF1 PDSS2 GSX1 BRAF LMNTD1 NARS2 FYN ATG5 ANKRD9 OR52N2 LOC554206 GOLGA7 MYDGF ADGRB2 BTNL10P LOC399715 LOC392232 ASPRV1
HELQ OSBPL8 PALS2 IFI35 CDK13 GCM2 C10orf67 PKM QTMAN EFNA3 COPS3 CDK5RAP1 CHN2 ERCC6L ESR1 PPP2R5B ABRAXAS1 PROSER2 IRS2 GMPR2 CAGE1 HOTAIRM1 GARS1 FAM124B APRT
EVC MIR1468 BCL7A ARSD PPP1R13L PEG3 CRPPA HRC C22orf23 NOG PIK3CG MGAT2 DYNC1I1 GLOD5 CCNY DRG1 PPAN-P2RY11 DSCAM PLD6 PPID ATAD5 PRF1 LINC00471 COL21A1 HDLBP
KRI1 EPB41L5 NKX2-3 LRPPRC NDUFC1 PDP2 PLPP7 NENF HDAC7 CHRNB4 GNB4 CPE COBL KLLN LOC643770 BAZ1A CCDC159 PPP1R17 CD22 ATRX NAPSA KDM6B MAPK3 EPGN KLF2
MIR1915HG GRIA3 MNDA FRYL NOTCH2 IRF9 EMC1 POLE4 MIR3692 NUDT10 GLI1 LOC100131564 NUDT18 ESYT3 EMX1 KCTD7 AGAP3 SELENOH NDUFA5 DCTN1 PEX2 PMS2P5 DACH2 H3C10 FANCF
COX5A C21orf91 CCR6 DAPK2 GAS1 PPM1N LINC01588 H2AZ1 DYRK3 FAN1 C7orf25 CCDC85C LENEP HDGF MRPL36 CNPY2 CAP1 CD7 PAK1IP1 MSTO1 C16orf86 POPDC1 MC1R MIIP ADGRE1
ACTG1 AQP10 POU2AF1 EEFSEC FRG1 CIP2A PGAM5 ATG7 ARRDC2 BUB3 NDC1 ATP6V0C HSPB1 LRFN4 AAR2 MDC1 HELZ2 CCDC186 ANO6 ITFG1 CEP112 NPLOC4 H2BP2 CARD9 DMAC2
MIR4721 GLMP GTF2IRD2B NCAM1 CTSS LRRK2 MIR3935 C20orf203 AUP1 MAPK1IP1L KIF20B FBXO8 POLD1 PARP6 MIR96 ESF1 NUDT17 P2RX5 KRR1 CLEC2B ELOVL7 HPX DAAM2 ATP7B CR2
LDLR MICAL1 MILR1 CAHM FAIM2 MAP3K7CL MED30 FAM89A GPX7 PCED1A ATG16L1 PDPR FBXW7 EIF2B1 NFATC4 DTD1 CXCL5 B3GLCT PCDH10 GANC PDZRN4 ITPK1 ACAD9 DGKI CENPP
MIR1245B BDKRB1 ADGRE2 EDIL3 PAQR4 FKBP15 MIR3687-1 PLCXD2 ARHGEF18 CYP1B1 CPA1 PHLDB3 ARL16 BCL7C FN3K FAM91A1 APOL6 LAMP2 MYEOV DCC EIF4A3 HROB CENPS CTNNBIP1 CNP
MCMBP C1orf87 NPL ARMC3 KRT16 EIF1B LOC283070 GAS5 CD274 P2RY4 NCEH1 MC5R CLPTM1L CHERP CCDC97 BHLHE41 L3HYPDH OTUD3 MIR22 ABCB4 CGGBP1 CHST15 COG5 ARL2-SNX15 GPATCH3
KGD4 CTSL MTMR7 MLF1 LINC02817 NDNF KDSR LCA5 MICAL2 ATXN7L3B MRPS27 MACROD2 COL9A3 NBN NAP1L3 ACVR1B PLAU C6orf52 ARF4 AVPI1 CHEK2P2 CA5B POLL CDHR3 NIP7
OR13C2 H4C12 TENT4B LINC03033 MIR148A KCTD10 CEP85 C16orf90 DTX3 CLIC1 DRD2 SLC71A1 DNALI1 CYFIP2 ELAVL1 ESPNL NXT2 CYP2S1 C21orf91-OT1 DFFB MIR3651 PLGRKT NIPAL3 KLHL24 MYBBP1A
KIRREL3 F2RL3 PDXDC1 CCDC39 UTP25 CCDC170 ARHGEF33 HCN1 CHD1L MATN4 MMGT1 EEF1AKMT2 NUDT16 POU6F2 ISCA2 PDE4D BCAS4 ATOSA DAAM1 GDPD1 CARD6 DDX21 PAFAH1B2 ECE2 IFT88
MAP3K21 GTF2B GIGYF2 GP9 CASTOR3P KLKP1 MEX3D LOC100129917 ITIH2 CRB2 FOXA1 CDK10 MEF2A NUDC KYNU HEATR6 PLOD1 FRY LOC646862 METTL9 DUSP11 B3GNT5 CCDC142 ABR MIR371A
GUSBP2 MIR936 OPTC CETN2 ELAC2 DKFZP434A062 BTK BAIAP2 MON2 ELP2 CAT IGDCC4 H3C1 MAP3K14 NOS2 PLD2 MRPL34 MRPL14 FNDC4 CTBP1 NOL11 CHST3 FBXO15 LYRM1 IL20
MIR135B FUNDC2 DGLUCY AAGAB KLHDC10 FGF13 LSP1 CD81 POLR2K PPP1R14C ARID5A BRD7 DDX6 ACSM5 GPSM1 CCDC73 CEP162 CACNA1A LY75-CD302 ABCB9 ACOT12 AFDN-DT METTL1 EFNA2 NDUFAF6
GNAO1 ARHGEF25 MYH16 CATSPERE MMP15 CCT8L2 ACP2 LINC00313 ICE2 NAIP CCDC77 HIP1R MIR574 PKIA CDKL4 NAT16 IL2RG EXD1 PEX11A IGSF3 EIF2AK2 FAM86DP ACAD10 BBS10 PGM2L1
AFAP1L1 ECT2 GABRR2 IER5L IFT22 DNM2 EYA4 IQGAP3 NPHS1 DOLPP1 OTUD1 DNMT1 GORASP1 CASP9 TENT5B NDUFA10 GABARAPL1 NES GLIPR2 SPMIP5 CHRNA5 IPO7 ATG9B NPAS2 LUC7L3
GSK3A FASTKD2 DCTPP1 H4C8 MRM1 PRMT8 LDAH MCF2L IL17B CBFA2T2 DEPTOR LARS2 MSRB2 EFHD2 PCNA CHMP6 ABTB3 ETFA COL1A2 FOXB2 LANCL2 NFKBIE PRPS2 KIAA0040 ARHGEF6
CEP76 GOLGA4 PFKFB2 HTR2C MIR9-3 LOC100288748 FRMD5 MOB3C MSH3 FOSB ISG20 ATG4C ARF1 POR ERGIC3 GSR PPP3CC AADAT PIK3C2A HLF ARL4C ARPP19 MIR181A2HG ABHD17B BNIP3L
LOX OTUB2 NUP35 DGAT1 GRIK2 GPR75-ASB3 ENKUR CLUH GLRX2 ICAM4 BOC MBD6 MPDU1 ABCF2 LANCL1 B2M MLNR DACT1 LOC150776 LAMTOR2 LOC100130700 MFAP3L OLFM2 POLR2D GPR183
DDX50 PRR13 SLC66A1LP BAGE C19orf48P DTX4 DYNC1LI2 CHTF8 DDR1 BIN1 NOS3 OTUD4 LRRC38 NCAPG2 C19orf47 LTB4R DLEC1 GID4 FBXL17 NXN NRXN2 APCDD1 NTNG1 C1orf52 DIPK1C
BPIFB2 ACSL3 MIR1538 CD38 FAM76B ABCG1 DPYSL2 MIR26A1 POLD3 EHD1 H2BC17 PPP5C ARPIN-AP3S2 FDXACB1 LMAN1 CIAO3 INO80E GNPDA1 COL11A1 INO80D KIF13B MIR4281 MIMS1 BEND4 ARHGAP10
MARCHF2 NTRK3 GINS2 COQ2 ARID4A CDH7 ANO3 FKBP1A LOC284080 CCNQ E2F5 DNAJC25 BBS7 CYB561D1 CSF2RBP1 GPR180 MIR142 MUSTN1 PLTP FAM124A CP PER1 CLVS2 LOC441242 IGSF23
LOC283922 CTSB PATL1 LOC153684 NEURL3 OCEL1 ISLR2 NDN APBA3 EVC2 DNAAF6 RMP64 PCYOX1L CLU MBNL3 NDUFAF7 PICK1 MYH7B MKRN2 NEU3 CYTH2 MLST8 MED12 ARHGAP22 ALOX5AP
LTBR BTN2A2 POLR3G CT83 MIR3199-1 FAM86HP INTS15 FCGR2B PLBD2 CYCS PON2 CHST7 AQR MOV10L1 PHF12 NR2C2 PKMYT1 LOC100507462 GATA3 BCL2L2-PABPN1 DNAJC15 MXD1 LINC00466 DROSHA PDCD10
KCNV1 PRKCA KIF3B NRAP GTF2A1 NUCB2 NDUFV2 PRODH2 MED7 IGFBP4 MYO1E MIR4513 GLT1D1 KLHDC8B CDS2 LRATD2 OCRL BCKDK CD164L2 HERC5 BNIP3 C12orf42 FUT5 FBXO11 IGF2BP2
ALG1 HECTD3 MRPS18B MAFG GNB2 DNAL1 PKN3 GHRL LAYN ARL6IP6 DPPA2 MCL1 H3-4 DFFA LOC646938 MTERF1 MSANTD3 KCNQ5 ORMDL3 RUMY4 CATSPERG LOC100129361 MIR3199-2 CUL5 CISD3
CMAHP CDK19 GPR137 KATNBL1 OPRK1 NDUFS5 MLF2 LAD1 NUDCD2 FBXO3 C2CD4C CRIP2 GNA11 AS3MT BLTP1 EVI5 PPP1R3B FDX2 MIR3189 POU4F1 PDCD2 DDOST JRKL NXT1 PACSIN2
OXCT1 CLN3 NME9 FAXDC2 PAQR5 PIP5K1A MIR3652 EHBP1L1 NR0B1 KLRC2 KCNE1 ADAMTS14 BCAS2 PCDHGA2 DIDO1 ANGPTL1 OR2T1 HDHD2 EIF2B3 OSR1 MRPS11 DXO C1orf50 ACAA1 GDNF
GOLGA8B BUD31 C2orf42 HOXB3 NTMT1 LMBR1L NUDT6 MIR638 GMNC FGL1 B3GALT5-AS1 PLBD1 JADE3 SAXO4 PDHX B3GAT1 GALR1 FCSK EPHB3 IFI44 MIR10B CCR9 KDM3A NEK4 DNAAF9
CCDC85A AAAS EDEM2 NDUFA8 ISYNA1 CFH LSM10 MCPH1 KBTBD7 LOC642846 GINM1 SLF1 HOXC6 ESPL1 PP14571 ASH1L ANKDD1A PENK CYLD BGLAP CD302 HAPSTR1 GIMAP4 GSPT1 HENMT1
DCAKD MSL2 N4BP2 CNN2 KDM2A GPRC5A GABRA4 CDK11B LARP1B C20orf204 TENT4A DCLK1 DDIT4 ACOT6 OSBPL10 STN1 LOC100128531 CIT MARK2 MRTO4 OLA1 GZF1 OTUD7B FAM114A2 CPSF1
PP12613 ZFTA ADCK5 ENPP4 MRPL49 ACRBP CNTD1 ELFN2 AIF1L KDM5A MED16 NPR3 NEXMIF PLEK LACC1 LOC100506746 CELF3 ELAPOR2 CCDC28A COX8A M6PR CPNE8 ATAD3A FADD MPC1
PIGH ARNT HAS2-AS1 LINC01547 GRIA1 GOLGB1 ERCC1 MIR144 GPAM LINC02875 NEFL GPR85 DPH1 INPP5B MAP1LC3B2 PRLR CD19 LTAP1 PPP1CA BLOC1S6 CDH10 MCHR1 MYT1L CDK8 ARID3A
CSNK1G1 NUDT22 PCMTD2 PPARGC1A NMBR MICOS10 HECTD2 MYCL PHB2 CD300A IKBKE NKAIN1 FAM110B ADAMTSL4 PKD2 LHX1 B4GALT1 ABHD11 FKBP2 CD200 POLR1C DNTTIP2 CCP110 PABPC4 CDC5L
MIR3186 HCLS1 FZD5 LINC00479 NSF NACA LINC02908 KATNA1 ATF2 NDUFS2 NETO2 KANSL3 POLR3B EVI5L LDHB DEGS1 HOXB2 GLYATL1 MARCHF3 KDM1A FRG2C ADAM33 MIR3667HG LOC200772 GATB
NMNAT3 PET100 FXYD6-FXYD2 MRPL4 FAM161B LOC100507346 PHF6 MBD2 ATG3 BDKRB2 MIER1 C18orf32 IL20RA EIF1AY AKAP17A ABHD16A MIR4482 CA13 FOXM1 WASHC5 ASIC2 C5AR2 C11orf52 PKN1 DNAJB2
